# positive regulation of skeletal muscle satellite cell differentiation

Organism: Canis lupus familiaris
Source: Gene Ontology annotations
Aspect: biological process
Evidence codes: IEA electronic annotation

Any process that activates or increases the frequency, rate or extent of satellite cell differentiation.

Genes annotated directly (1):
- KAT8 (lysine acetyltransferase 8): involved in, IEA

Identifier: GO:1902726
Synonyms: up regulation of satellite cell differentiation; up-regulation of satellite cell differentiation; upregulation of satellite cell differentiation
Parent terms: is a positive regulation of skeletal muscle cell differentiation
Regulates: positively regulates skeletal muscle satellite cell differentiation
